# regulation of translation

Organism: Homo sapiens
Source: Harmonizome dataset GO Biological Process Annotations 2023
Set type: biological process
Association: gene-biological process associations from curated gene annotations
Measurement: association by literature curation

Any process that modulates the frequency, rate or extent of the chemical reactions and pathways resulting in the formation of proteins by the translation of mRNA. (Gene Ontology, GO_0006417)

Genes (203):
GSPT1, DUS3L, EIF4ENIF1, GAPDH, METTL18, LSM14A, CNOT9, MSI1, APP, ELAVL1, EIF4G2, HSP90B2P, YBX1, TCOF1, HSPB1, DAPK1, ELP6, ZAR1, LARP1, MRPL13, RPS6KB1, EIF3B, TOB1, DHX36, SSB,
BZW1, RPS4X, NIBAN1, DDX1, NANOS1, EIF4A3, GRM5, BTG2, IGFBP5, RPL5, EIF4E, ATXN2, CTIF, EIF2B4, RPL13A, EIF2AK3, UPF3B, PATL2, EPRS1, PRG3, RBM3, ZAR1L, PYM1, EIF4H, AGO2,
EIF4E2, KLHL25, THBS1, IGF2BP3, MSI2, VIM, DHFR, PAIP2, YBX2, NAT10, EIF4B, MTG1, NUCLEOLIN, FMR1, EIF3C, EIF6, EIF3E, TRIM3, BZW2, SHMT2, MTIF2, BCL3, NOLC1, EIF5, NSUN3,
MIF4GD, PAIP2B, ELP4, GIGYF2, MAPKAPK5, EIF4G1, PRKDC, ERBB2, RC3H1, ETF1, FOXO3, TENT5B, CPEB3, EIF1, IFRD2, SHFL, EIF3D, SOX4, PRMT1, EPHA4, GUF1, CD28, CYFIP1, TRIM71, RACK1,
CIRBP, IL6, ZCCHC4, EIF3H, EIF1B, PAIP1, GRB7, SAMD4A, METTL5, PIWIL2, ZNF385A, RNF139, NPM1, RIDA, MTG2, SERBP1, HNRNPD, CSDE1, DAPK3, OGFOD1, MTRF1, NHLRC3, ELP5, GZMB, FXR2,
DHX9, EIF2S1, PASK, EIF2B2, YTHDF1, LIN28A, CSNK2A1, PRR16, LARP4, LARP4B, ALKBH1, PLD1, LRPPRC, KRT13, MTOR, ELP1, METTL14, NCBP1, POLDIP3, TSC1, DDX25, NSUN5, METTL3, TIA1, CAPRIN1,
METAP1, GCN1, TRIM2, ELP2, IGF2BP1, RPS27L, RPL10, RBM4B, EIF4G3, UPF1, NANOS3, LARP1B, RPL26, SYNCRIP, GEMIN5, EIF5B, ENC1, ELP3, PLXNB2, EIF2AK2, SHMT1, FXR1, OGT, ZNF540, LARP6,
IGF2BP2, CALR, DDX3X, CNOT1, TSFM, IMPACT, PKP3, YTHDF3, NANOS2, MTPN, NHLRC1, DDX6, EIF2AK4, RPS6KA3, CNOT10, PCIF1, RBM4, PUS7, TYMS, PUM3, EIF4A2, UPF3A, ILF3, RPS3, MALSU1,
NCBP2, EEF2, RPS6KA1

Link: http://amigo.geneontology.org/amigo/term/GO_0006417
